GO term: 3-hydroxyphenyl propionate:proton symporter activity
Species: Escherichia coli K-12
Database: Gene Ontology annotations
Description: Enables the transfer of a solute or solutes from one side of a membrane to the other according to the reaction: 3-hydroxyphenyl propionate(out) + H+(out) = 3-hydroxyphenyl propionate(in) + H+(in).
Identifier: GO:0015540
Synonyms: 3-hydroxyphenyl propionate:hydrogen ion symporter activity
Parent terms: is a solute:proton symporter activity; is a 3-hydroxyphenyl propanoate transmembrane transporter activity
Aspect: molecular function
Evidence codes: EXP inferred from experiment; IBA biological aspect of ancestor

Genes annotated directly (1):
- mhpT (3-hydroxyphenylpropionate/3-hydroxycinnamate:H(+) symporter): enables, EXP PMID:9098055; IBA
